CUB
Homo sapiens, Enrichr library Pfam InterPro Domains

Set type: genes whose proteins contain a domain or belong to a family
Resource: ftp://ftp.ebi.ac.uk/pub/databases/interpro/

Genes (45):
- SEZ6 (seizure related 6 homolog)
- SCUBE3 (signal peptide, CUB domain and EGF like domain containing 3)
- KREMEN1 (kringle containing transmembrane protein 1)
- PCOLCE2 (procollagen C-endopeptidase enhancer 2)
- MFRP (membrane frizzled-related protein)
- PAMR1 (peptidase domain containing associated with muscle regeneration 1)
- LRP12 (LDL receptor related protein 12)
- CSMD2 (CUB and Sushi multiple domains 2)
- LRP10 (LDL receptor related protein 10)
- PCOLCE (procollagen C-endopeptidase enhancer)
- NETO1 (neuropilin and tolloid like 1)
- CUBN (cubilin)
- KREMEN2 (kringle containing transmembrane protein 2)
- C1R (complement C1r)
- ST14 (ST14 transmembrane serine protease matriptase)
- OVCH1 (ovochymase 1)
- TLL2 (tolloid like 2)
- CSMD1 (CUB and Sushi multiple domains 1)
- DCBLD2 (discoidin, CUB and LCCL domain containing 2)
- C1S (complement C1s)
- MASP1 (MBL associated serine protease 1)
- NRP2 (neuropilin 2)
- TMPRSS7 (transmembrane serine protease 7)
- ATRNL1 (attractin like 1)
- ATRN (attractin)
- MASP2 (MBL associated serine protease 2)
- IPR000859
- BMP1 (bone morphogenetic protein 1)
- TLL1 (tolloid like 1)
- LRP3 (LDL receptor related protein 3)
- SCUBE2 (signal peptide, CUB domain and EGF like domain containing 2)
- CSMD3 (CUB and Sushi multiple domains 3)
- SEZ6L2 (seizure related 6 homolog like 2)
- TNFAIP6 (TNF alpha induced protein 6)
- SCUBE1 (signal peptide, CUB domain and EGF like domain containing 1)
- PDGFC (platelet derived growth factor C)
- NETO2 (neuropilin and tolloid like 2)
- SEZ6L (seizure related 6 homolog like)
- TMPRSS15 (transmembrane serine protease 15)
- CUZD1 (CUB and zona pellucida like domains 1)
- DMBT1 (deleted in malignant brain tumors 1)
- DCBLD1 (discoidin, CUB and LCCL domain containing 1)
- PDGFD (platelet derived growth factor D)
- C1RL (complement C1r subcomponent like)
- CDCP2 (CUB domain containing protein 2)
